# M48 non-peptidase homologs (M48-NPH)

Organism: Drosophila melanogaster
Source: FlyBase gene groups

Members (1):
- CG7573 (uncharacterized protein)

Identifier: FBgg0001502
Parent terms: subgroup of Metallo-type non-peptidase homologs (M-NPH); subgroup of Peptidase family m48 (M48)
